arrhythmogenic right ventricular dysplasia 12
Xenopus tropicalis, Alliance of Genome Resources disease annotations

An arrhythmogenic right ventricular dysplasia that has material basis in heterozygous mutation in the gene encoding junction plakoglobin (JUP) on chromosome 17q21.

Identifier: DOID:0110083
Synonyms: arrhythmogenic right ventricular cardiomyopathy 12; ARVC12; ARVD12; familial arrhythmogenic right ventricular dysplasia 12
Parent terms: is a arrhythmogenic right ventricular cardiomyopathy; is a autosomal dominant disease
Evidence codes: IEA electronic annotation

Associated genes (1):
- jup (junction plakoglobin): implicated via orthology, IEA based on JUP (Hsa), Jup (Mmu)
